# INTELLECTUAL DEVELOPMENTAL DISORDER WITH POLYMICROGYRIA AND SEIZURES

Organism: Rattus norvegicus
Source: Rat Genome Database disease ontology annotations
Evidence codes: ISO sequence orthology

This disease is a neurologic disorder characterized by developmental delay, mildly impaired intellectual development, seizures, and polymicrogyria on brain imaging.

Genes annotated directly (1):
- Tcp1 (t-complex 1): ISO from ClinVar; ISO from OMIM

Identifier: DOID:9009298
Synonyms: IDDPMGS
Parent terms: is a intellectual disability
